# Autonomic Dysreflexia

Organism: Homo sapiens
Source: Harmonizome dataset DisGeNET Gene-Disease Associations
Set type: disease
Association: gene-disease associations curated from genetic association studies
Measurement: genetic association by data aggregation from genome-wide association and other genetic association studies

Genes (7):
- NGF (nerve growth factor)
- MTOR (mechanistic target of rapamycin kinase)
- REN (renin)
- AGT (angiotensinogen)
- TNF (tumor necrosis factor)
- ANGPT2 (angiopoietin 2)
- VPS51 (VPS51 subunit of GARP complex)

Link: https://www.disgenet.org/browser/0/1/0/C0238015
